# Distal tubule & loop of Henle cell, Fetal kidney

Organism: Homo sapiens
Source: CellMarker 2.0
Tissue: Fetal kidney
Condition: normal

Marker genes (4):
- HOXD8 (homeobox D8): experiment (PMID 30789893)
- MAL (mal, T cell differentiation protein (MAL blood group)): experiment (PMID 30789893)
- TFCP2L1 (transcription factor CP2 like 1): experiment (PMID 30789893)
- SLC12A1 (solute carrier family 12 member 1): experiment (PMID 30789893)

Papers: Single-cell transcriptomics reveals gene expression dynamics of human fetal kidney development. PLoS biology 2019 (PMID 30789893)
